# organelle membrane contact site

Organism: Xenopus tropicalis
Source: Gene Ontology annotations
Aspect: cellular component
Evidence codes: IEA electronic annotation; ISS sequence or structural similarity

A zone of apposition between the membranes of an organelle with another membrane, either another membrane of the same organelle, a membrane of another organelle, or the plasma membrane. Membrane contact sites (MCSs) are structured by bridging complexes. They are specialized for communication, including the efficient traffic of small molecules such as Ca2+ ions and lipids, as well as enzyme-substrate interactions.

Genes annotated directly (4):
- atg2a (autophagy related 2A): is active in, ISS
- gramd1a (GRAM domain containing 1A): located in, IEA
- gramd1b (GRAM domain containing 1B): located in, IEA
- gramd1c (GRAM domain containing 1C): located in, IEA

Further genes annotated to more specific terms (10):
- esyt3 (extended synaptotagmin protein 3)
- mboat7 (membrane bound O-acyltransferase domain containing 7)
- micos13 (mitochondrial contact site and cristae organizing system subunit 13)
- mospd2 (motile sperm domain containing 2)
- osbpl9 (oxysterol binding protein like 9)
- pdzd8 (PDZ domain containing 8)
- pik3r4 (phosphoinositide-3-kinase regulatory subunit 4)
- stard3 (StAR related lipid transfer domain containing 3)
- stard3nl (STARD3 N-terminal like)
- tmx2 (thioredoxin related transmembrane protein 2)

Identifier: GO:0044232
Synonyms: MCS
Parent terms: is a cellular anatomical structure; part of organelle
Child terms with annotated genes: mitochondria-associated endoplasmic reticulum membrane contact site (3); mitochondrial crista junction (1); nucleus-vacuole junction (1); endoplasmic reticulum-plasma membrane contact site (4); endoplasmic reticulum-trans-Golgi network membrane contact site (1); endoplasmic reticulum-endolysosomal membrane contact site (3)
